Charcot-Marie-Tooth disease X-linked dominant 1
Rattus norvegicus, Rat Genome Database disease ontology annotations

A Charcot-Marie-Tooth disease X-linked that has material basis in hemizygous or heterozygous mutation in the GJB1 gene on chromosome Xq13.

Identifier: DOID:0110209
Synonyms: Charcot-Marie-Tooth Disease, X-Linked, 1; CHARCOT-MARIE-TOOTH-LIKE DISEASE; Charcot-Marie-Tooth Neuropathy, X-Linked, 1; Charcot-Marie-Tooth neuropathy X-linked dominant 1; Charcot-Marie-Tooth peroneal muscular atrophy, X-linked; CMT1X
Parent terms: is a Charcot-Marie-Tooth disease type X; is a X-linked dominant disease
Evidence codes: ISO sequence orthology; ISS sequence or structural similarity

Genes annotated directly (3):
- Drp2 (dystrophin related protein 2): ISO from ClinVar PMID:25741868
- Sbf1 (SET binding factor 1): ISO from ClinVar PMID:25741868
- Gjb1 (gap junction protein, beta 1): ISO from CTD; ISO from OMIM; ISO from ClinVar PMID:10071100; 1 more
